RNF157 (Homo sapiens): relations recorded in curated interaction databases

RNF157 interacts with ANKRD46 (BioGRID) [PMID 33961781]; APPBP2 (BioGRID) [PMID 33961781]; ATRN (BioGRID) [PMID 28655764, 33961781]; ATRNL1 (BioGRID) [PMID 33961781]; BYSL (BioGRID) [PMID 28655764]; CDK2 (BioGRID) [PMID 28655764]; CHD1 (BioGRID) [PMID 28655764, 36263220]; CNOT9 (BioGRID) [PMID 28655764]; CUL3 (BioGRID) [PMID 35563538]; EMD (BioGRID) [PMID 28655764]; FASTKD2 (BioGRID) [PMID 28655764]; FBXO2 (BioGRID) [PMID 33961781]; FXR2 (BioGRID) [PMID 28655764, 36263220]; FZR1 (BioGRID) [PMID 28655764]; HDAC1 (BioGRID) [PMID 28655764, 36263220]; HSD17B12 (BioGRID) [PMID 28655764]; IFT122 (BioGRID) [PMID 33961781]; MAGT1 (BioGRID) [PMID 28655764]; MEGF8 (BioGRID) [PMID 28655764]; MIOS (BioGRID) [PMID 33961781]; MRPL19 (BioGRID) [PMID 28655764]; MRPS18B (BioGRID) [PMID 28655764]; MRPS2 (BioGRID) [PMID 28655764]; MSI2 (BioGRID) [PMID 28655764]; MTERF3 (BioGRID) [PMID 28655764].
RNF157 interacts with PLRG1 (BioGRID) [PMID 28655764]; PRPF4 (BioGRID) [PMID 28655764]; PSMA1 (BioGRID) [PMID 28655764]; PSMD8 (BioGRID) [PMID 28655764]; RAN (BioGRID) [PMID 28655764, 36263220]; SLC25A1 (BioGRID) [PMID 28655764]; SMU1 (BioGRID) [PMID 28655764]; TECR (BioGRID) [PMID 28655764]; TP53 (BioGRID) [PMID 35435923]; TXNDC5 (BioGRID) [PMID 28655764]; UBE2G2 (IntAct/BioGRID) [PMID 19690564]; ZNG1C (BioGRID) [PMID 33961781].